Gene list: amines
Species: Homo sapiens
Database: Harmonizome dataset GeneRIF Biological Term Annotations
Set type: biological term
Association: gene-biological term associations from literature-supported statements describing functions of genes
Measurement: association by literature curation

Genes (27):
AOC3 CHGA CYP1A2 CYP2D6 CYP2S1 GSTP1 KIT LYVE1 MAOA MAOB NAT1 NAT2 PNMT SLC29A4 SLC6A3 TAAR1 TAAR2 TAAR3P TAAR4P TAAR5 TAAR6 TAAR7P TAAR8 TAAR9 UGT1A3
UGT1A4 UGT2B10
